nucleotide-excision repair involved in interstrand cross-link repair (GO:1901255)
Homo sapiens, miEAA, GO Annotations indirect mature

microRNAs (17):
hsa-miR-373-3p, hsa-miR-548f-5p, hsa-miR-4263, hsa-miR-580-3p, hsa-miR-192-5p, hsa-miR-548x-5p, hsa-miR-19b-3p, hsa-miR-4427, hsa-miR-548g-5p, hsa-miR-210-3p, hsa-miR-4499, hsa-miR-873-3p, hsa-miR-1468-3p, hsa-miR-19a-3p, hsa-miR-455-5p, hsa-miR-548aw, hsa-miR-548aj-5p
